Organism: Homo sapiens
Source: Harmonizome dataset PFOCR Pathway Figure Associations 2023
Set type: pathway

Genes (10):
ASIP DCT EDN3 KIT LEF1 MITF PAX3 SOX10 TYR TYRP1

Gene list: PMC2839281__F4
Pigmentation Pathway Evolution after Whole-Genome Duplication in Fish (Pathway Figure Optical Character Recognition, )
Study: PMC2839281
Link: https://pfocr.wikipathways.org/figures/PMC2839281__F4.html
